microRNA set: Bub1
Species: Mus musculus
Database: miEAA, miRTarBase mature

microRNAs (10):
- mmu-miR-466m-3p
- mmu-miR-466d-3p
- mmu-miR-466e-3p
- mmu-miR-466a-3p
- mmu-miR-467g
- mmu-miR-466l-3p
- mmu-miR-5135
- mmu-miR-139-5p
- mmu-miR-297b-3p
- mmu-miR-466o-3p
